Organism: Homo sapiens
Source: miEAA, GO Annotations indirect mature

microRNAs (202):
hsa-miR-1-3p, hsa-miR-103a-3p, hsa-miR-105-5p, hsa-miR-1206, hsa-miR-1226-3p, hsa-miR-1237-3p, hsa-miR-1248, hsa-miR-1250-3p, hsa-miR-1252-3p, hsa-miR-125b-5p, hsa-miR-1266-3p, hsa-miR-1273h-5p, hsa-miR-1277-5p, hsa-miR-1306-5p, hsa-miR-130b-5p, hsa-miR-132-3p, hsa-miR-149-3p, hsa-miR-153-5p, hsa-miR-155-5p, hsa-miR-16-5p, hsa-miR-184, hsa-miR-186-5p, hsa-miR-187-5p, hsa-miR-18a-3p, hsa-miR-190a-3p,
hsa-miR-1910-3p, hsa-miR-196a-5p, hsa-miR-196b-5p, hsa-miR-19a-3p, hsa-miR-19b-3p, hsa-miR-203a-3p, hsa-miR-203a-5p, hsa-miR-21-5p, hsa-miR-216b-5p, hsa-miR-218-1-3p, hsa-miR-221-3p, hsa-miR-222-3p, hsa-miR-2276-3p, hsa-miR-25-3p, hsa-miR-2682-5p, hsa-miR-26b-5p, hsa-miR-298, hsa-miR-3074-5p, hsa-miR-30a-5p, hsa-miR-30b-3p, hsa-miR-30d-5p, hsa-miR-31-5p, hsa-miR-3120-5p, hsa-miR-3130-3p, hsa-miR-3133,
hsa-miR-32-5p, hsa-miR-3200-3p, hsa-miR-331-3p, hsa-miR-335-5p, hsa-miR-33a-5p, hsa-miR-34a-3p, hsa-miR-34b-5p, hsa-miR-3613-3p, hsa-miR-363-3p, hsa-miR-3668, hsa-miR-367-3p, hsa-miR-3671, hsa-miR-3684, hsa-miR-3689a-3p, hsa-miR-3689b-3p, hsa-miR-3689c, hsa-miR-370-3p, hsa-miR-371a-5p, hsa-miR-374c-5p, hsa-miR-375-3p, hsa-miR-380-5p, hsa-miR-382-3p, hsa-miR-3919, hsa-miR-3927-3p, hsa-miR-3929,
hsa-miR-410-3p, hsa-miR-4292, hsa-miR-4308, hsa-miR-4446-5p, hsa-miR-4478, hsa-miR-4480, hsa-miR-449c-5p, hsa-miR-4668-3p, hsa-miR-4685-5p, hsa-miR-4691-5p, hsa-miR-4698, hsa-miR-4720-3p, hsa-miR-4728-5p, hsa-miR-4753-3p, hsa-miR-4755-5p, hsa-miR-4756-3p, hsa-miR-4760-3p, hsa-miR-4768-5p, hsa-miR-4772-3p, hsa-miR-4773, hsa-miR-4777-3p, hsa-miR-4802-3p, hsa-miR-4804-3p, hsa-miR-483-3p, hsa-miR-484,
hsa-miR-485-5p, hsa-miR-5006-3p, hsa-miR-500a-3p, hsa-miR-5011-5p, hsa-miR-548aa, hsa-miR-548ae-3p, hsa-miR-548ah-3p, hsa-miR-548aj-3p, hsa-miR-548am-3p, hsa-miR-548ap-3p, hsa-miR-548aq-3p, hsa-miR-548as-3p, hsa-miR-548at-3p, hsa-miR-548ay-3p, hsa-miR-548c-3p, hsa-miR-548e-5p, hsa-miR-548j-3p, hsa-miR-548t-3p, hsa-miR-548v, hsa-miR-548x-3p, hsa-miR-551b-5p, hsa-miR-5582-3p, hsa-miR-5585-3p, hsa-miR-5586-3p, hsa-miR-5586-5p,
hsa-miR-5588-3p, hsa-miR-563, hsa-miR-5692a, hsa-miR-5692b, hsa-miR-5692c, hsa-miR-570-3p, hsa-miR-590-3p, hsa-miR-591, hsa-miR-6069, hsa-miR-607, hsa-miR-6084, hsa-miR-615-3p, hsa-miR-625-3p, hsa-miR-627-3p, hsa-miR-642a-3p, hsa-miR-642a-5p, hsa-miR-642b-3p, hsa-miR-648, hsa-miR-6502-3p, hsa-miR-6504-3p, hsa-miR-651-5p, hsa-miR-6511a-5p, hsa-miR-6516-3p, hsa-miR-655-3p, hsa-miR-656-3p,
hsa-miR-659-3p, hsa-miR-665, hsa-miR-6739-3p, hsa-miR-6740-3p, hsa-miR-6749-3p, hsa-miR-6777-3p, hsa-miR-6779-5p, hsa-miR-6780a-5p, hsa-miR-6785-5p, hsa-miR-6791-5p, hsa-miR-6792-3p, hsa-miR-6796-3p, hsa-miR-6799-5p, hsa-miR-6804-3p, hsa-miR-6808-3p, hsa-miR-6808-5p, hsa-miR-6817-3p, hsa-miR-6831-5p, hsa-miR-6833-3p, hsa-miR-6837-5p, hsa-miR-6849-3p, hsa-miR-6853-3p, hsa-miR-6868-3p, hsa-miR-6871-5p, hsa-miR-6873-3p,
hsa-miR-6883-5p, hsa-miR-6884-5p, hsa-miR-6888-3p, hsa-miR-6893-3p, hsa-miR-6893-5p, hsa-miR-7-5p, hsa-miR-7106-5p, hsa-miR-7110-3p, hsa-miR-7152-5p, hsa-miR-7160-5p, hsa-miR-7844-5p, hsa-miR-7853-5p, hsa-miR-7973, hsa-miR-7977, hsa-miR-8063, hsa-miR-8066, hsa-miR-877-3p, hsa-miR-888-5p, hsa-miR-889-3p, hsa-miR-92a-3p, hsa-miR-92b-3p, hsa-miR-93-3p, hsa-miR-940, hsa-miR-942-3p, hsa-miR-942-5p,
hsa-miR-99a-3p, hsa-miR-99b-3p

microRNA set: exocyst (GO:0000145)
